calcitonin binding (GO:0032841)
Homo sapiens, miEAA, GO Annotations indirect mature

microRNAs (10):
- hsa-miR-29a-3p
- hsa-miR-4424
- hsa-miR-4668-3p
- hsa-miR-4698
- hsa-miR-4735-5p
- hsa-miR-4760-3p
- hsa-miR-520a-5p
- hsa-miR-525-5p
- hsa-miR-548c-3p
- hsa-miR-8063
